Organism: Mus musculus
Source: miEAA, miRTarBase mature

microRNAs (13):
- mmu-miR-139-5p
- mmu-miR-362-5p
- mmu-miR-5101
- mmu-miR-339-5p
- mmu-miR-10a-5p
- mmu-miR-3108-5p
- mmu-miR-5135
- mmu-miR-290a-5p
- mmu-miR-665-3p
- mmu-miR-10b-5p
- mmu-miR-292a-5p
- mmu-miR-3082-5p
- mmu-miR-706

microRNA set: Dusp3
